Transcription factor: ETV3L (ETS variant transcription factor 3 like)
Species: Homo sapiens
Database: ChEA3, ARCHS4 co-expression library
Content: the 300 genes whose expression follows the factor's most closely across public RNA-seq samples

Co-expressed genes (300):
TPH1 CNGB3 IMPG2 CPLX3 NEUROD4 SLC5A7 LRIT1 CLSTN2 GNB3 CPLX4 ASMT MIOXP1 GOLGA2P1 LRTM1 GUCA1C LRRC38 CACNA2D4 NCKAP5 LHX3 GSG1 RBP3 KCNIP2 MGAT5 CELF3 CRX
FRMPD1 AANAT PDE6H STRIP2 BCO1 UNC13B LHB CASZ1 PTPRN KCNB1 TRAF1 CDHR1 ANO2 CHN2 TRMT9B KMO CCRL2 ROBO2 GRK1 SERPINB2 SLAMF7 SLC2A6 ACOD1 PLCH2 ADORA2A
TNFAIP6 IL36G IL1RN CXCL8 MDGA1 CXCL3 ARHGEF11 ADA INSRR BCL2A1 TNIP3 DST SOD2 IL1B AMPD3 DLG4 CCL3L3 CRY2 MSC CCL3L1 BSX SYP AIPL1 PLAUR PLXNA4
PRELID2P1 AQP9 RD3 IL6 PCBP4 SALL1 TNF ISG20 IRAK2 TULP1 PCNPP3 NINJ1 GABRR3 CCR5 ADGRG4 LHX4 GPR84 ZNF423 BID NRIP3 MFSD2A NEFH IL27 CCL3 DRAM1
FAM169A TNFAIP8 NSMAF USH2A MYO7A PLEKHB1 MTUS2 SQOR EHD1 PLEK KIRREL3 PILRA PDE1C RSAD2 EYS TRGV6 ICAM1 PRPH2 NIPAL4 CD274 CLEC4E ABCA7 UPP1 RPSAP50 SOCS3
MSI2 KYNU UBAP1L UBE2Q2P10 CACNA1E ATP1A3 SLC8A1 SEZ6L2 TRPC7 RCVRN ANXA5 CD48 GDF10 AMPD2 TFEC P2RX4 GNGT2 SLC22A1 ARL8B SNX10 PSTPIP2 LILRA3 OTX2 MCOLN2 GNGT1
BTBD8 SIK2 CD40 IL7 RNF19B ISG15 CNGA3 RPS27P16 TM4SF19-DYNLT2B TNIP1 CD68 IFI35 MATN2 KATNIP SFR1 SERPINB8 TOM1 CSF3 CTSL EBI3 SRRM4 SGPP2 SSPOP LMOD1 ZPR1P1
SRC OSGIN1 SGIP1 RNF13 PHLPP1 IDO1 PDE2A MADD FSD1L ANKRD33B DHX58 ZFAT UNC80 CADM1 SLC43A3 TREML4 ATP6V1B2 HLX GABRG2 SIGLEC9 NTNG2 LIPN ATP1B2 ATP6V0B GAPDHP14
ZC3H12A ATP6V1F MMP10 KIF1A RTBDN SPHK1 GPR61 TXN KIAA1614 GSTO1 SERGEF TSLP RXRG TALDO1 LILRB2 DISC1 CCL20 APLP2 PPEF2 USP18 MAP7 RESP18 HKDC1 GRP PLSCR1
IL1A SLC7A11 ABTB2 PFKFB3 MTF1 NFKB2 NOS1AP CLEC12A TNFRSF1B TOM1L2 WSCD1 FRMD7 PTGS2 GRAMD1A PLCL1 LILRB4 CRLF2 SLAMF1 GGT8P CD83 CD300C SLC31A2 SNX8 FLVCR2 IL19
CTSZ CMPK2 IL36RN ZNF608 TRIP10 LHFPL2 GPR132 CXCL2 STX11 ST6GALNAC5 CDC42EP2 IER3 IL15RA COMMD5 IL4I1 FOLR2 GLA NAPA CFAP99 AKR1C7P OSM PLEKHB2 PSEN1 EMILIN2 LRRN2
NFKBIE CD80 GPR31 LRFN2 HR MTCO1P12 SPOCD1 EPB41L3 TPRA1 BATF SLAMF9 RASL11A PPP1R21 ARFGAP3 SIGLEC1 RNF144B IFI44 MNMIP1 SAMSN1 IRF7 USP12 NRSN1 SLC15A3 MMP9 TLN2
